early-onset familial hypoaldosteronism
Homo sapiens, GenCC gene-disease validity submissions

Identifier: MONDO:0035320

Genes (1):
- CYP11B2 (cytochrome P450 family 11 subfamily B member 2): supportive (autosomal recessive, Orphanet) PMID:22801770
